microRNA set: ganglioside GM1 binding (GO:1905573)
Species: Mus musculus
Database: miEAA, GO Annotations indirect mature

microRNAs (4):
mmu-miR-181a-5p, mmu-miR-223-3p, mmu-miR-301b-3p, mmu-miR-30e-5p
